Structure: ABpraa
Species: Caenorhabditis elegans
Database: Alliance of Genome Resources curated wild-type expression
Description: embryonic cell
Identifier: WBbt:0006007
Parent terms: is a embryonic cell

Genes expressed here (19):
- plp-1 (Transcriptional activator plp-1): (Nematoda Life Stage, immunohistochemistry) PMID:19084000
- nhr-2 (Nuclear hormone receptor family member nhr-2): (Nematoda Life Stage, in situ reporter) PMID:9133437; (Nematoda Life Stage, immunohistochemistry) PMID:9133437
- sdz-33 (F-box associated domain-containing protein sdz-33): (Nematoda Life Stage, in situ reporter) PMID:15581881
- sdz-4 (F-box domain-containing protein): (Nematoda Life Stage, in situ reporter) PMID:15581881
- scc-1 (Sister chromatid cohesion protein 1): (Nematoda Life Stage, immunohistochemistry) PMID:12808038
- glp-1 (glp-1/Notch intracellular domain): (Nematoda Life Stage, immunohistochemistry) PMID:8168128
- cnd-1 (Neurogenic differentiation factor 1): (Nematoda Life Stage, in situ reporter) PMID:10976055; (Nematoda Life Stage, in situ reporter) PMID:18587405
- unc-40 (Netrin receptor unc-40): (Nematoda Life Stage, in situ reporter) PMID:8861903
- mes-3 (Polycomb protein mes-3): (Nematoda Life Stage, immunohistochemistry) PMID:11729149
- sdz-36 (SKN-1 Dependent Zygotic transcript): (Nematoda Life Stage, in situ reporter) PMID:15581881
- ceh-16 (Homeobox protein engrailed-like ceh-16): (Nematoda Life Stage, in situ reporter) PMID:15659483
- inx-3 (Innexin-3): (Nematoda Life Stage, immunohistochemistry) PMID:12679112
- elt-6 (Transcription factor elt-6): (Nematoda Life Stage, in situ reporter) PMID:11532911
- ceh-43 (Homeobox domain-containing protein;Homeobox protein ceh-43): (Nematoda Life Stage, in situ reporter) PMID:11747075
- egl-18 (Putative transcription factor egl-18): (Nematoda Life Stage, in situ reporter) PMID:11532911
- pes-1 (Forkhead box protein pes-1): (Nematoda Life Stage, in situ reporter) PMID:8162851
- mrg-1 (Mortality factor related protein 1): (Nematoda Life Stage, immunohistochemistry) PMID:17215300
- ten-1 (EGF-like domain-containing protein;Teneurin-1;Tox-GHH domain-containing protein): (Nematoda Life Stage, in situ reporter) PMID:15936327
- sun-1 (Sun domain-containing protein 1): (Nematoda Life Stage, immunohistochemistry) PMID:15100407
